# NFE2L3 (NFE2 like bZIP transcription factor 3)

Organism: Homo sapiens
Source: ChEA3, Enrichr query co-occurrence library
Content: the 300 genes that most often appear with the factor in gene lists submitted for enrichment analysis

Co-occurring genes (299):
AURKB, CXCL10, EGR1, BHLHE40, HOOK2, PMAIP1, NCOA3, BIRC3, ATF3, DUSP6, FOS, DUSP5, TNFAIP3, PTP4A3, THBS1, ADM, ICAM1, PXDN, LRIG1, IFIT3, KLF4, DDR2, CHEK2, CD44, SGK1,
PTGS2, DDIT4, MT2A, MYC, STAT1, IRF1, IER3, SERPINB8, SLC7A11, CXXC1, PLAUR, DUSP12, RGS2, IFITM1, CCL2, IGFBP3, ISG20, IFIT1, CYP1B1, TNFSF10, INHBA, TNC, GADD45B, CNTN1, CLDN1,
ANXA3, IFIH1, EMP1, TGFBI, CELSR1, MGLL, NFKBIA, JUN, CCN2, FOSL1, CDKN1A, ISG15, TGM2, CCN1, RIGI, PHLDA1, EGR2, ALCAM, TINAGL1, CTSC, CCND1, ID1, CSTB, HOOK1, IFI44,
PRSS23, IFIT2, NFKBIZ, GBP2, SLC7A5, RRM2, ITGA6, CLU, PKN1, DLEC1, ENC1, ANXA1, PLPPR3, PODXL, SERPINE1, RSAD2, NT5E, HBEGF, SEC14L2, TXNIP, SDC4, PSMB9, FN1, TNFAIP2, PRNP,
CPA4, PRDM1, LGALS3BP, KLF6, CD83, NR4A2, PMEPA1, PLAU, CXCL8, ITM2C, LAMC2, PCDHB16, XAF1, SOX9, SOX4, ALDH1A3, CXCL1, CAV1, NIBAN1, IL6, GDF15, BMP2, MET, DUSP4, NAMPT,
LOXL2, IL7R, MLF2, CTSH, CCL5, PTX3, OAS3, MRTFA, PSAT1, LPAR1, FANCA, SFRP1, MTHFD2, ITGA2, KRT18, PARP14, SERPINE2, PARP12, SAMD9L, MX1, EDN1, C3, TNFAIP6, VCAN, MAFB,
DDX60, LAMB3, IFITM3, CCND2, SOCS2, TOP2A, GBP4, AKAP12, JUNB, POLR1G, SMIM29, ABCA1, OASL, BST2, MELTF, MKI67, VSIG2, CXCL2, GCH1, CXCR4, SEMA3A, CDK1, CA2, OAS2, ETS1,
CITED2, BAMBI, LIF, ADAMTS1, ATP1B1, MARCKSL1, NDRG1, CDK6, PTGER4, COL1A1, G0S2, GBP1, CD74, IGFBP6, NPPC, SNX10, RTP4, ID2, GALNT6, VEGFA, MELK, DPYSL3, PLAT, SEL1L3, CXCL12,
SQOR, FOSB, ADAM19, STC2, GPRC5A, MMP9, LRP8, IRF7, VIM, ZFP36, EPCAM, FABP5P1, NEDD4L, ANXA2, F2RL1, SOCS3, FHL2, DPYSL2, DKK1, USP18, WNT5A, KLF5, LGALS3, ASPM, DLGAP5,
CDCA7, FSCN1, FST, MYOF, JAG1, ANLN, EGLN3, CRIM1, RELB, NETO2, CD55, SULF2, EFEMP1, PARP9, DRAM1, EPSTI1, PLK2, IFI27, TIPARP, HMOX1, CD9, LMNB1, UBE2L6, SEMA3C, RND3,
MX2, CD274, MAFF, SLC38A1, IGFBP4, PPARG, SLC2A3, BASP1, LAMP3, FLNB, MDK, IL1B, ETS2, TRAF3, CD82, DSP, KIF11, CTSS, TFPI2, ETV4, CKS2, FASN, OAS1, PDE4B, BMAL2,
CDH15, COL4A1, CEP55, SPRY2, KIF20A, TIMP1, SLC39A8, CCNA2, TGFBR2, COL5A1, ID3, DTL, TIMP3, GATD3, SLC2A1, IFI35, LIPG, INSIG1, SPARC, TRIP13, PRKCSH, BTG2, SGK3, ENDOD1
